COQ8B (coenzyme Q8B)
Homo sapiens, KEA3, GTEx.coexp library

Content: genes co-expressed with the kinase across GTEx samples

Co-expressed genes (300):
AAAS, ABCA7, ABHD16A, ABTB1, ACBD6, ACP6, AGTRAP, AIM2, ALOX5AP, ALPL, AMPD2, ANKRD13D, AOAH-IT1, AP1G2, AQP9, ARAP1, ARFGAP1, ARHGAP15, ARHGAP27P1-BPTFP1-KPNA2P3, ARHGAP36, ARHGDIB, ARL11, ARSG, ASB16-AS1, ASIC4,
ATP6V0B, ATP6V0E1, B9D2, BAIAP3, BORCS8, BPIFB3, C14orf93, C16orf54, C19orf38, C1orf162, C21orf58, C3orf62, C3orf86P, C5orf67, CAPN10, CATIP, CATIP-AS1, CCDC159, CCDC57, CCNJL, CDK5RAP3, CDK9, CDRT4, CEACAM4, CFAP119,
CFAP91, CHGB, CHKB, CHST8, CIDEB, CLDN9, CLEC4E, CNOT3, CNPY3, COG7, COL22A1, CPSF7, CSF2RA, CSF3R, CST7, CUL7, CXCR1, CYBC1, CYP1B1-AS1, DHRS13, DNAJC3-DT, DOK3, DRC12, EDEM2, EFCAB12,
EMC10, EME2, EOLA1-DT, EOLA2-DT, FAAP20, FAM86B3P, FBXL9P, FCER1G, FCGR1BP, FCSK, FGD3, FLOT2, FPR1, FRAT1, FRAT2, FUT7, GABARAP, GALNS, GBA1, GH1, GHRHR, GHSR, GJB7, GNB2, GNB3,
GPR141, GPR50-AS1, GPSM3, HAUS4, HCG27, HCK, HDAC6, HLA-G, HRH2, ICAM3, IFITM2, IGFLR1, IGSF1, IGSF6, IL18RAP, IMPDH1, INTS3, KAT8, KATNIP, KCNE1, KCNH7, LHB, LHX3, LHX4, LILRA2,
LILRA5, LILRA6, LILRB3, LINC00937, LINC00954, LINC01201, LINC01270, LINC01271, LINC01410, LINC02285, LINC02288, LINC02908, LPAR2, LY6G6F, LZTR1, MAEA, MBD6, MBOAT7, MIIP, MIR7-3HG, MSL1, MSRB1, MTG2, MXD3, MYO15A,
MYO1F, MZF1, NAIP, NCF4, NCF4-AS1, NDOR1, NEUROD4, NFAM1, NFE2, NFE4, NLRC4, NLRP1, NLRP12, NNAT, NSUN7, NUDT5, NUMBL, OGFOD2, OLAH, ORAI2, OTOS, P4HTM, PAXBP1-AS1, PBX2, PEAK3,
PELATON, PGS1, PHF12, PHF21A, PHF21B, PHKA2, PIK3CD-AS1, PLD3, PLPPR2, PLXNA3, PNKP, POMC, POU1F1, PPM1M, PRL, PROP1, PRR14, PRSS36, PTPN23, QTGAL, RAB24, RAB27A, RAB36, RAB43, RARA-AS1,
RASGRP4, RBCK1, RBM10, RBM23, REC8, REM2, RFX1, RGL2, RGL4, RING1, RNASEL, RPS6KA1, RTEL1, S1PR4, SAP25, SDF2, SELL, SELPLG, SHKBP1, SIGLEC5, SIGLEC9, SIRPB1, SIRPB2, SIX6, SKIC2,
SLC12A9, SLC19A1, SLC22A4, SLC45A4, SLC9A8, SMAP2, SMPD4, SPATA1, SPATA2L, SPI1, ST20, STARD3, STAT5B, STK11IP, STK16, STX10, STXBP2, TAC4, TBX19, TBXAS1, TCF25, TCTA, TEPSIN, TIPE2, TLR5,
TLR8, TMEM107, TMEM175, TMEM216, TMEM234, TMEM260, TMEM91, TMUB2, TNFRSF10C, TOR2A, TREML2, TREML3P, TRIM27, TRMT2A, TSEN34, TUBGCP2, TYK2, TYROBP, UBXN11, USP20, VIM-AS1, VPS9D1, VSIR, VWA7, WAS,
WASH2P, WBP1, WDR6, WDR73, WRAP73, XKR8, XPO6, XRCC1, YIPF1, YJU2B, ZBTB48, ZFYVE27, ZKSCAN7, ZMAT1, ZNF10, ZNF319, ZNF335, ZNF396, ZNF446, ZNF467, ZNF580, ZNF687, ZNF746, ZNF862, ZSWIM8
